# protein localization to phagophore assembly site

Organism: Homo sapiens
Source: Harmonizome dataset GO Biological Process Annotations 2023
Set type: biological process
Association: gene-biological process associations from curated gene annotations
Measurement: association by literature curation

Any process in which a protein is transported to, or maintained at, the pre-autophagosomal structure (PAS). (Gene Ontology, GO_0034497)

Genes (14):
WIPI1 PACS2 MFN2 ATG13 STX17 ATG4B ATG4D WDR45 WIPI2 ATG9A LRBA ATG9B ARFIP2 WDR45B

Link: http://amigo.geneontology.org/amigo/term/GO_0034497
